# regulation of intracellular lipid transport

Organism: Danio rerio
Source: Gene Ontology annotations
Aspect: biological process
Evidence codes: IBA biological aspect of ancestor

Any process that modulates the frequency, rate or extent of the directed movement of lipids within cells.

Genes annotated directly (1):
- tmem97 (transmembrane protein 97): involved in, IBA

Further genes annotated to more specific terms (1):
- npc1 (Niemann-Pick disease, type C1)

Identifier: GO:0032377
Parent terms: is a regulation of lipid transport; is a regulation of intracellular transport
Regulates: regulates intracellular lipid transport
Child terms with annotated genes: regulation of intracellular sterol transport (1)
